PMC7590703 F1
Homo sapiens, Enrichr library PFOCR Pathways 2023

Study: PMC7590703
Set type: genes read from a pathway figure of a published paper
Resource: https://pfocr.wikipathways.org/

Genes (15):
RAB27A, GATA2, PRF1, MCM4, FHL2, GINS1, LYST, FCGR3A, RTEL1, IL2RG, ADA, FCGR4, IRF8, WAS, STX11
